Gene list: PMC6656753 F4
Species: Homo sapiens
Database: Enrichr library PFOCR Pathways 2023
Study: PMC6656753
Set type: genes read from a pathway figure of a published paper
Resource: https://pfocr.wikipathways.org/

Genes (10):
- SMAD4 (SMAD family member 4)
- CASP9 (caspase 9)
- CASP3 (caspase 3)
- EGF (epidermal growth factor)
- BAD (BCL2 associated agonist of cell death)
- DCC (DCC netrin 1 receptor)
- BAX (BCL2 associated X, apoptosis regulator)
- APC (APC regulator of Wnt signaling pathway)
- CCND1 (cyclin D1)
- MSH2 (mutS homolog 2)
